Organism: Homo sapiens
Source: Probes & Drugs

Targets (6):
- KMT2A (lysine methyltransferase 2A): biochemical pActivity 4.62
- PF3D7_1443900: biochemical pActivity 5.37
- HSP90AA1 (heat shock protein 90 alpha family class A member 1): biochemical pActivity 5.87
- SKA: biochemical pActivity 5.98
- MEN1 (menin 1): biochemical pActivity 4.62
- RORC (RAR related orphan receptor C): biochemical pActivity 5.12

Compound: PD228149
